Organism: Mus musculus
Source: miEAA, GO Annotations indirect mature

microRNAs (2):
mmu-miR-17-5p, mmu-miR-223-3p

microRNA set: response to sodium arsenite (GO:1903935)
